Organism: Homo sapiens
Source: Gene Ontology annotations
Aspect: biological process
Evidence codes: IEA electronic annotation

Genes annotated directly (1):
- LRPPRC (leucine rich pentatricopeptide repeat containing): involved in, IEA

Further genes annotated to more specific terms (1):
- SLIRP (SRA stem-loop interacting RNA binding protein)

GO term: negative regulation of mitochondrial RNA catabolic process
Any process that stops, prevents, or reduces the frequency, rate or extent of the chemical reactions and pathways involving catabolism in the mitochondrion of RNA transcribed from the mitochondrial genome.
Identifier: GO:0000961
Parent terms: is a regulation of mitochondrial RNA catabolic process; is a negative regulation of RNA catabolic process
Regulates: negatively regulates mitochondrial RNA catabolic process
Child terms with annotated genes: negative regulation of mitochondrial mRNA catabolic process (2)
